Organism: Caenorhabditis elegans
Source: Gene Ontology annotations
Aspect: molecular function
Evidence codes: IDA direct assay; IPI physical interaction

Genes annotated directly (3):
- unc-16 (JNK-interacting protein): enables, IDA PMID:11738026
- scpl-1 (CTD small phosphatase-like protein 1): enables, IPI with unc-89 PMID:18337465
- rmd-1 (Regulator of microtubule dynamics protein 1): enables, IPI with air-2 PMID:18070910

Further genes annotated to more specific terms (105):
aakb-1, aakb-2, aakg-1, aakg-2, aakg-3, aakg-4, aap-1, abi-1, atf-7, axl-1, ccm-3, cdc-37, cdc-42, cdc-48.3, cdf-1, cdk-1, cdka-1, ced-10, ced-2, chw-1, cks-1, crp-1, cwn-1, cyy-1, daf-2,
dlg-1, egg-3, egg-4, egg-5, egl-20, epg-7, epg-9, F09G2.2, F37A4.2, F46H5.7, gap-3, gck-1, gck-3, gldi-4, glh-1, glh-2, glh-3, glh-4, goa-1, hmp-2, hsp-75, kin-2, ksr-1, let-60, let-756,
mak-1, mak-2, max-2, mel-11, mel-26, mex-5, mex-6, mig-2, mkk-4, mlk-1, mom-2, nck-1, nipi-3, nmy-2, nsy-1, num-1, par-6, pmk-3, pop-1, ppm-1.D, pptr-1, pry-1, rac-2, rack-1, rho-1,
rog-1, rpm-1, rpn-2, sacy-1, sek-1, sel-10, sel-2, shc-1, sli-1, soc-3, spat-1, spd-2, sqst-1, sqst-2, sqst-3, sqst-4, sqst-5, strd-1, svh-2, tap-1, tir-1, tpa-1, tpxl-1, ubxn-2, unc-15,
wrm-1, Y57G11C.22, Y71H2AM.12, yap-1, zen-4

GO term: kinase binding
Binding to a kinase, any enzyme that catalyzes the transfer of a phosphate group.
Identifier: GO:0019900
Parent terms: is a enzyme binding
Child terms with annotated genes: protein kinase binding (106)
